GO term: somite rostral/caudal axis specification
Species: Canis lupus familiaris
Database: Gene Ontology annotations
Description: The establishment, maintenance and elaboration of the rostro-caudal axis of a somite, prior to the morphological formation of a somite boundary.
Identifier: GO:0032525
Synonyms: somite rostrocaudal axis specification
Parent terms: is a embryonic axis specification; is a anterior/posterior axis specification; part of somitogenesis
Aspect: biological process
Evidence codes: IBA biological aspect of ancestor; IEA electronic annotation

Genes annotated directly (2):
- MESP1 (mesoderm posterior bHLH transcription factor 1): involved in, IBA; IEA
- MESP2 (mesoderm posterior bHLH transcription factor 2): involved in, IBA; IEA
